Organism: Danio rerio
Source: Gene Ontology annotations
Aspect: biological process
Evidence codes: IMP mutant phenotype; ISS sequence or structural similarity

Genes annotated directly (2):
- crebl2 (cAMP responsive element binding protein like 2): involved in, ISS
- nkx1-2a (NK1 homeobox 2a): acts upstream of or within, IMP PMID:38798028

Further genes annotated to more specific terms (6):
cyp11a1.2, cnep1r1, ctdnep1a, scap, fgf1a, ctdnep1b

GO term: positive regulation of lipid biosynthetic process
Any process that activates or increases the frequency, rate or extent of the chemical reactions and pathways resulting in the formation of lipids.
Identifier: GO:0046889
Synonyms: positive regulation of lipid anabolism; positive regulation of lipid biosynthesis; positive regulation of lipid formation; positive regulation of lipid synthesis; positive regulation of lipogenesis; up regulation of lipid biosynthetic process
Parent terms: is a positive regulation of biosynthetic process; is a positive regulation of lipid metabolic process; is a regulation of lipid biosynthetic process
Regulates: positively regulates lipid biosynthetic process
Child terms with annotated genes: positive regulation of triglyceride biosynthetic process (3); positive regulation of steroid biosynthetic process (3)
